Organism: Homo sapiens
Source: ChEA3, GTEx co-expression library
Content: the 300 genes whose expression follows the factor's most closely across GTEx samples

Co-expressed genes (300):
ZNF285, ZNF780B, ZSCAN30, ATP6V0E2-AS1, ZNF177, ZSCAN26, JAKMIP3, ZNF248, ZNF470, ZNF605, COA5, ABHD10, TLCD5, SLC2A11, ROGDI, ZNF667, ZNF582-DT, DTX3, ZNF302, ZNF781, DNAJC27-AS1, ZNF540, GPR173, OTUD6B-AS1, ZBED8,
RBM4B, TMEM161B-DT, NACAD, ZNF667-AS1, ZNF883, IGIP, TTC3, SUGT1, ZNF542P, LRRC49, CPT1C, NAT14, LRP2BP, SRP14-DT, CLASP2, IFT27, LINC00665, ZNF585A, ZNF528, C3orf18, ZNF594, SANBR, IFT80, IFT46, NFASC,
ZSCAN18, ZFYVE16, SLC27A1, GRM6, NCAM1, ZNF585B, MPP2, APBB1, ZNF23, CHST10, ZFP90, ICA1L, ZFP82, KCTD7, FRMD5, KHDC1, ZNF271P, HMGN3, ZNF547, FAM218A, ZNF415, RAB28, ARL3, FAM228B, SUPT7L,
ZNF471, POMGNT1, MSI2, TUB, BIVM, ABHD14A, ASIC3, ZNF529, MAP6, SLC25A27, COLGALT2, KBTBD6, PRTFDC1, RTL8C, ZFP37, KCTD6, WDR17, DICER1-AS1, MELTF-AS1, THAP10, SNHG33, GATD1, MSANTD4, ZNF260, ZNF800,
DPYSL4, GPR19, ZNF132, UNC79, ZBED11, DSCAML1, SALL2, MEGF8, TMEM126B, ANKS3, PACS2, MRFAP1L1, DZIP3, CHIC1, TMEM42, LINC00882, BCDIN3D-AS1, ZNF638, VPS45, SMCR5, MORN4, GDF11, SKA2, PPP1R3E, CRMP1,
GNB3, ATAT1, CTBP1, FRA10AC1, AGK, CXXC4, ZNF772, ARHGAP21, LRRC74BNL, PAAF1, HAGHL, KIAA0408, ZNF419, CAPS2, TRO, ZNF334, CELF3, ABI2, ARMCX2, LINC01535, ATP6V0E2, COL9A2, EID2B, ZBTB41, CDIP1,
HDHD2, GDI1, BDNF-AS, KIF3A, OCIAD1, MAP9, ZNF135, NENF, FSD1L, PURG, LIG4, RGS11, SYNDIG1, BRD3OS, CASD1, TCEAL7, B3GALNT1, TERF2IP, TCEAL2, CORO2B, L3MBTL1, KNDC1, GPRASP1, DHX8, RTL5,
RNR2, SNHG28, NALCN, SLC7A14, SCOC-AS1, TMEM179B, DDX19B, FAM168A, BEX3, ADGRB3, PPP1R3F, THYN1, LINC01567, POGZ, DNM1L, GET1, TTBK1, MBD2, REEP2, ANK2, KLHL22, LINC02044, LINC00632, MTCL3, UQCRB,
ST18, SMIM8, RPS6KL1, CPEB1-AS1, NTM, ZNF793, TTLL1, TMEM179, LINC02693, CEP97, SCRN1, APOO, GNAO1, SGSM1, BEX4, JAKMIP2, NPDC1, DYNLL2, FAM169A, P4HTM, PLEKHA6, CEP290, KBTBD3, FN3K, DCLK2,
CROCCP3, PTPRD, GPRASP3, PPM1K, ASB1, SCAMP2, TCEA2, STAM-DT, ZNF226, TRAM1L1, ATP5MJ, IRGQ, ATPAF1, ZNF418, DENND5B, ZDHHC11B, EID1, RUFY2, KSR2, SEZ6L2, PRR36, BTRC, ZNF74, ELF1, PSIP1,
PHF21B, TRIM2, SCG5, WDR55, USF2, FUNDC1, INTU, PDE1C, MICAL3, TMBIM1, SYT9, GNAZ, DNAJB2, ZNF835, RNF135, SLC4A3, GDAP1, SCOC, ZNF32, ANKRD13B, TRPC1, VN1R1, ZNF549, ANKRD26, ATXN2,
ZSCAN16-AS1, ATP6AP1L, MINDY2, TSPYL3, ZNF536, ZNF211, DENND6B, UQCC1, RPRD1A, MATR3, ATP8A2, MKRN7P, MRPS31P5, ZFP2, LINC02482, KCNH2, RREB1, TP53BP1, AP3B2, ATG4C, PCMTD2, LINC01285, GPRASP2, MRFAP1, ZNF37A

Transcription factor: ZNF404 (zinc finger protein 404)
